# hemochromatosis type 3

Organism: Saccharomyces cerevisiae S288C
Source: Alliance of Genome Resources disease annotations
Evidence codes: IEA electronic annotation

A hemochromatosis that has material basis in homozygous or compound heterozygous mutation in the TFR2 gene on chromosome 7q22.

Associated genes (3):
- TRE1 (Tre1p): implicated via orthology, IEA based on TFR2 (Hsa), Tfr2 (Mmu)
- TRE2 (putative zinc metalloprotease): implicated via orthology, IEA based on TFR2 (Hsa), Tfr2 (Mmu)
- VPS70 (putative zinc metalloprotease): implicated via orthology, IEA based on TFR2 (Hsa), Tfr2 (Rno)

Identifier: DOID:0111030
Synonyms: Hemochromatosis due to defect in transferrin receptor 2; hereditary hemochromatosis type 3; HFE3; TFR2-RELATED CONDITION; TFR2-related hemochromatosis
Parent terms: is a hemochromatosis
